# positive regulation of gluconeogenesis

Organism: Saccharomyces cerevisiae S288C
Source: Gene Ontology annotations
Aspect: biological process
Evidence codes: IBA biological aspect of ancestor; IGI genetic interaction; IMP mutant phenotype; IPI physical interaction

Any process that activates or increases the frequency, rate or extent of gluconeogenesis.

Genes annotated directly (6):
- CAT8 (DNA-binding transcription factor CAT8): involved in, IMP PMID:11024040; IMP PMID:7891685; IMP PMID:8710504
- ERT1 (Ert1p): involved in, IGI with SIP4 PMID:25123508
- RDS2 (gluconeogenesis transcription factor RDS2): involved in, IMP PMID:17875938
- SIP4 (Sip4p): involved in, IGI with ERT1 PMID:25123508; IMP PMID:9843506; IPI with SNF1 PMID:9843506
- SNF1 (AMP-activated serine/threonine-protein kinase catalytic subunit SNF1): involved in, IMP PMID:8628258; IMP PMID:8710504; IMP PMID:9111319
- SNF4 (AMP-activated serine/threonine-protein kinase regulatory subunit SNF4): involved in, IMP PMID:2481228; IPI with SNF4 PMID:2481228; IBA

Identifier: GO:0045722
Synonyms: up regulation of gluconeogenesis; up-regulation of gluconeogenesis; upregulation of gluconeogenesis
Parent terms: is a regulation of gluconeogenesis; is a positive regulation of biosynthetic process; is a positive regulation of glucose metabolic process
Regulates: positively regulates gluconeogenesis
